GO term: esophagus smooth muscle contraction
Species: Canis lupus familiaris
Database: Gene Ontology annotations
Description: A process in which force is generated within smooth muscle tissue, resulting in a change in muscle geometry. This process occurs in the esophagus. Force generation involves a chemo-mechanical energy conversion step that is carried out by the actin/myosin complex activity, which generates force through ATP hydrolysis. The esophagus is the muscular membranous segment between the pharynx and the stomach in the upper gastrointestinal tract.
Identifier: GO:0014846
Parent terms: is a gastro-intestinal system smooth muscle contraction
Aspect: biological process
Evidence codes: IEA electronic annotation

Genes annotated directly (2):
- SULF1 (sulfatase 1): involved in, IEA
- SULF2 (sulfatase 2): involved in, IEA
